KYAT3 (Homo sapiens): relations recorded in curated interaction databases

KYAT3 interacts with AADAT (BioGRID) [PMID 31536960]; AGA (BioGRID) [PMID 31536960]; ANXA6 (BioGRID) [PMID 31536960]; ATF1 (BioGRID) [PMID 29884807]; ATP6V1G2 (BioGRID) [PMID 33961781]; CFTR (IntAct) [PMID 36012204]; CHCHD4 (BioGRID) [PMID 31536960]; COPS5 (IntAct/BioGRID) [PMID 21145461]; CUL1 (IntAct/BioGRID) [PMID 21145461]; CUL4B (IntAct/BioGRID) [PMID 21145461]; CUL5 (BioGRID) [PMID 31253590]; ELOB (BioGRID) [PMID 31253590]; ENO2 (BioGRID) [PMID 31536960]; FUS (BioGRID) [PMID 29884807]; GABARAP (IntAct) [PMID 20562859]; GABARAPL1 (IntAct) [PMID 20562859]; GABARAPL2 (IntAct) [PMID 20562859]; GOT1 (BioGRID) [PMID 31536960]; GOT2 (BioGRID) [PMID 26344197]; GPT2 (BioGRID) [PMID 26344197]; HNRNPL (BioGRID) [PMID 28611215]; IDH1 (BioGRID) [PMID 31536960]; LIN28A (BioGRID) [PMID 24778252]; LMNA (BioGRID) [PMID 32344865]; MAP1LC3A (IntAct) [PMID 20562859].
KYAT3 interacts with MAP1LC3B (IntAct) [PMID 20562859]; MOV10 (BioGRID) [PMID 22658674]; NTRK1 (BioGRID) [PMID 25921289]; NXF1 (BioGRID) [PMID 22658674]; OXCT1 (BioGRID) [PMID 31536960]; PGD (BioGRID) [PMID 31536960]; PGM1 (BioGRID) [PMID 26344197]; PGM5 (BioGRID) [PMID 26344197]; PRKD2 (BioGRID) [PMID 30652415]; PRKN (BioGRID) [PMID 35256949, 35509820]; RABIF (IntAct/BioGRID/HPRD) [PMID 16169070]; RNF7 (BioGRID) [PMID 33961781]; RYK (BioGRID) [PMID 33961781]; SETD1A (BioGRID) [PMID 35831314]; SHMT2 (BioGRID) [PMID 22658674]; TES (BioGRID) [PMID 28378594]; TRIM67 (BioGRID) [PMID 36215168]; TXNRD2 (BioGRID) [PMID 31536960].